Regulation of FZD by ubiquitination
Homo sapiens, Harmonizome dataset Reactome Pathways 2024

Link: https://reactome.org/PathwayBrowser/#/R-HSA-4641263
Set type: pathway
Association: protein-pathway associations from curated pathways
Measurement: association by literature curation

Genes (21):
FZD4 FZD5 FZD6 FZD8 LGR4 LGR5 LGR6 LRP5 LRP6 RNF43 RPS27A RSPO1 RSPO2 RSPO3 RSPO4 UBA52 UBB UBC USP8 WNT3A ZNRF3
